UV-damage excision repair
Canis lupus familiaris, Gene Ontology annotations

A DNA repair process that is initiated by an endonuclease that introduces a single-strand incision immediately 5' of a UV-induced damage site. UV-damage excision repair acts on both cyclobutane pyrimidine dimers (CPDs) and pyrimidine-pyrimidone 6-4 photoproducts (6-4PPs).

Identifier: GO:0070914
Synonyms: UV-damaged DNA endonuclease-dependent excision repair; UVDE-dependent excision repair; UVER
Parent terms: is a DNA repair; is a cellular response to UV
Child terms with annotated genes: DNA synthesis involved in UV-damage excision repair (1)
Aspect: biological process
Evidence codes: IBA biological aspect of ancestor; IEA electronic annotation

Genes annotated directly (3):
- A0A8I3NG29: involved in, IBA; IEA
- ERCC1 (ERCC excision repair 1, endonuclease non-catalytic subunit): involved in, IBA; IEA
- XPA (XPA, DNA damage recognition and repair factor): involved in, IBA; IEA

Genes annotated directly: involved in, IEA (6):
ACTR5, DDB1, DDB2, H2AC25, INO80, XPC

Further genes annotated to more specific terms (1):
POLD3
